# nuclear RNA export factor complex (GO:0042272)

Organism: Mus musculus
Source: miEAA, GO Annotations indirect mature

microRNAs (2):
- mmu-miR-297a-5p
- mmu-miR-223-3p
